delta1-piperideine-2-carboxylate reductase activity
Canis lupus familiaris, Gene Ontology annotations

Catalysis of the reaction: NADP+ + L-pipecolate = NADPH + delta1-piperideine-2-carboxylate.

Identifier: GO:0047125
Synonyms: D1-piperideine-2-carboxylate reductase activity; delta 1-piperideine-2-carboxylate reductase activity
Parent terms: is a oxidoreductase activity, acting on the CH-NH group of donors, NAD or NADP as acceptor
Aspect: molecular function
Evidence codes: IEA electronic annotation

Genes annotated directly (1):
- CRYM (crystallin mu): enables, IEA
